# ZNF8 (zinc finger protein 8)

Organism: Homo sapiens
Source: ChEA3, ARCHS4 co-expression library
Content: the 300 genes whose expression follows the factor's most closely across public RNA-seq samples

Co-expressed genes (300):
ZBTB8B, SLC35E3, CA5A, FAM221A, ZNF793, RPS6KA5, ZBTB8A, ZNF556, ZNF506, TSLIG3C, PLXNA3, ZNF445, MPV17L, AP4S1, MCF2L2, WTIP, ZNF713, CCDC122, ZNF891, ZNF850, C5AR2, GEMIN6, ZNF431, TMEM192, LRRC57,
NPFFR1, ZNF26, HCAR1, CNKSR3, TRIM72, ZNF785, BCAS4, CYSLTR1, ORC4, TLCD2, PCDHA4, GTF2IRD2, OPA3, TCF23, ZNF774, ZNF70, ACBD7, ZNF554, RILPL1, PKD1L2, AGO3, SHISA9, WDPCP, ASB3, TRIM73,
MORN3, ZNF383, TMEM212, METTL21A, KIR3DX1, HERC2P8, ACOT11, HERC2P5, ADAMTSL3, CCDC125, TCEANC2, NMNAT1, PSPN, HELB, HNRNPA1P54, ZNF665, OLA1P3, TMEM266, FAM228B, POLR2J3, ZNF382, OR7D2, XPNPEP3, C2CD3, RPAP2,
PPARGC1B, SPIRE2, PEX26, PGBD4, RNFT2, CFAP69, PPP5D1P, GABPB2, KPNA5, ZNF562, INTU, ATP1A4, MTO1, METTL2B, TOGARAM2, HTN1, MRPS17P1, ZNF587, SLC25A16, ZNF320, ZNF716, MGAT4C, SLC9A4, MYLK3, HINFP,
CYP3A43, OPHN1, RPP14, ZNF674, PCDHGA6, FRK, AP1M1, LINC02210, SH2D3A, IZUMO2, CYB5R5, FAM227A, DAPK2, KIAA1328, CATSPERG, ABCC9, SCLY, ADGRD2, DMAC2L, PCDHB1, MIPOL1, NOL9, ZKSCAN3, PCSK7, KIF6,
KLF2P4, ASPA, NUGGC, SCAND2P, ODF2L, OR7E94P, P2RX5-TAX1BP3, SPATA6L, ZBTB25, XKR9, RDH13, CLN5, GJC1, TSPAN10, ZNF519, CNR2, ZNF829, NDUFV3, TBC1D8B, TAF8, L2HGDH, GOSR1, SPRYD4, ZBTB3, RASGRP3,
ASTN2, GK5, CFAP54, OPRD1, PROSER3, FSIP2, TTC7B, PDZD7, SPC25, INO80C, PDE4C, RASEF, CFAP92, GALR1, USP8, ZNF844, LRRC74B, ZNF264, ZNF37BP, SFXN2, CLN3, CHRNA7, SLC25A45, ORC6, SLC27A5,
MAPKAPK5, GLB1L3, MOGAT3, CSPG4P12, FBXL20, SFT2D2, GNRHR2, KCTD19, DAND5, ORAI2, ZNF101, ZNF670-ZNF695, NEK5, KCNB1, EFCAB12, SULT1B1, PAAF1, IRGQ, GTF2IP7, ZDHHC24, DRAXIN, PRR19, ABCA9, HYKK, DISP2,
ZNF814, TMEM213, CCDC30, RAD51D, ZNF99, ARL10, SLC26A8, SLC52A1, ISY1-RAB43, TERB1, RBM22P2, USHBP1, HEMK1, SPINK9, ATP9B, MDM4, ZNF557, ZNF490, CCNB3P1, APH1A, RHBG, WFDC1, PLCXD1, CDKL5, SLC36A2,
OLA1P2, ATXN3, NEDD4, SLC14A2, ZNF273, FOXL2NB, ZNF726, TFAP4, TCAF2, CFAP74, UBXN2A, FBXO48, ADAMTS4, NOS1, KCNG4, GPR137C, LYRM7, PXMP4, PDCD6IPP2, MPLKIP, TRMT9B, ZC3H12D, F2RL3, EXOSC6, TMEM105,
FGF13, LRCH3, CYP27C1, CEACAM22P, DMC1, LHFPL5, AMD1P4, ZNF675, COX18, YIPF4, TIGD1, ZNF500, IHO1, ZNF791, NRDE2, ZSWIM1, ZNF37A, PCDHA9, ADAM32, CA5B, ZNF283, DNAL1, WDR1, ZNF471, CRYBB2P1,
RAB1B, TMEM182, SPACA6, AACS, FRMPD1, FUT1, PTGR2, CEP89, PLEKHD1, NUCB1, DHODH, IDO2, REXO1L1P, TSSC2, PCBD2, LRRD1, NSRP1, PLA2G4C, SZRD1, KCNV1, GSTO2, MSH5, TCTN1, SEC61A1, ZSCAN30
